Organism: Homo sapiens
Source: Enrichr library DisGeNET
Set type: genes associated with a disease
Resource: https://www.disgenet.org

Genes (32):
PSMC1, SLC12A3, PTEN, IFIT1, PMEL, RPS6, MTOR, TSC1, CCDC91, BRAF, PDGFC, OGG1, CD68, ANXA6, IGF1, RTL1, CHL1, PTHLH, PAX8, UBASH3B, CSPG4, TSC2, KIT, ABO, CDKL2,
MELTF, VIM, MEN1, MLANA, TESC, IFNG, EGFR

Set: Angiomyolipoma
